ZNF319 (zinc finger protein 319)
Homo sapiens, ChEA3 tissue library, endocrine glands

Content: genes co-expressed with the factor in samples of this tissue

Co-expressed genes (300):
ZBTB42, AP1M2, ABHD12, RAB25, HPN, SLC38A10, ORMDL3, S100A1, FUCA1, SSH3, SACK1H, IGSF8, TNFSF13, ADGRL1, NCSTN, MYH14, SPRYD3, TMEM125, STIM1, RUSF1, LPAR5, SPINT2, ELMO3, PERP, HNRNPUL2,
DNAJB2, PATZ1, PLXNB2, CLPTM1L, S100A13, DAP, GPR108, TMEM9B, DNASE2, KRT18, RETREG2, CAMSAP3, RAB11B, CNKSR1, INHBB, ZNF575, RNPEP, PGAP3, CNDP2, CLDN7, EVPL, PRKAR1B, TMEM129, ERBB2, UBE2QL1,
SEPTIN8, SIGIRR, SDF4, ERFE, DDR1, GNL1, ZBTB4, MSN, EIF3C, PPP1R7, F11R, HNRNPA0, CCNI, SNX1, PPARD, CENPB, GJD3, DYNC2I2, SEMA3F, PRKCSH, DDAH2, NFKBIL1, GPR27, PPL, TEX261,
ZER1, AGPAT1, RPS6KA2, ANKS6, PRPF6, MPZL2, CAPN1, RALY, CDC42BPG, FLOT2, CELSR2, EPS8L1, SPRED2, LRP11, HGSNAT, HCN4, HEY2, TMC4, VWA1, GNAS, PTK2B, MVB12B, TXNDC11, CTSZ, LSR,
ADD1, STXBP6, XXCOS-LUCA11.5, TBCD, PPM1M, LTBP3, TRIM8, RXRG, GNB2, EFHD1, F8A1, B3GNT9, EPCAM, KLHL22, DAB2IP, AQP1, RBPMS, UBTF, SLC48A1, PRSS8, SH2D4A, RING1, PCDH1, PYGO2, CITED1,
CDIPT, NINJ1, EFEMP2, ABHD14B, PLVAP, PTK7, ZNF865, CAPNS1, NAB2, C1QTNF5, FOXP4, DAG1, SNX33, JUP, MXRA8, CPLANE2, AKT1, TPT1, PCDHGA2, PPIC, BCL9, SCX, RASD2, SUSD6, RAI1,
RHPN1, APH1A, CHMP6, RAB11FIP3, TTC9, TMEM141, SLC22A17, MED29, APLP2, APMAP, MAGEF1, FSCN2, NHLRC1, NAGA, SUSD2, ALKAL1, TMED9, SSBP4, RNF187, SARS1, GGCT, ARHGEF16, DUOXA1, WDR86, CLDN3,
TNRC18, IGFBP6, VMA22, NKX2-1, DLX3, RNF146, ZNF837, CHPF, CD164L2, PBXIP1, TMT1B, STING1, TMEM243, CCHCR1, AXIN1, ZDHHC5, AC012314.1, AC012314.2, AC012314.3, AC012314.4, AC012314.5, AC012314.6, STAT6, MUC1, C1orf210,
RNF224, FBXL16, RAB34, TEF, PLXNB1, ADK, PPP1R11, DDX42, LBH, SART1, MAPK13, PIP5K1C, HDAC7, SPINT1, RBBP9, PEX6, CRYGN, LHPP, DCAF8, B3GALT6, NDFIP1, UXS1, RP11-848P1.7, ADGRG1, STXBP2,
WFDC2, INPP5K, EEF1G, MAP3K11, PDIA3, GPR107, EMC10, NPC2, ABCA2, C1orf116, ISY1-RAB43, ACVR1, GGT1, AGTRAP, CYBA, ADORA1, NBR1, MYO5B, COXFA4L2, PRR12, RPS6KA1, PTPRF, PKP4, RPS4X, ITPK1,
ENG, TJP3, CTBP1, NES, AGPAT2, PHF2, ATP13A1, ST3GAL5, ITM2B, TSPAN4, PCK2, SH3BGRL2, GANAB, BDH2, FAAH2, CDC50B, TSTD1, ECRG4, SLC22A31, P3H3, PPP1R14C, DGCR2, KDF1, GNAI2, VAMP8,
FCF1P2, FZD1, PTP4A3, SQOR, VSIG2, TMED3, ABCA3, EFHD2, LAMA5, PPP1R21, CSRP1, UNC93B1, TPD52, ARAP1, PDLIM4, MAP4, CORO1B, CD81, VANGL2, SOX18, GHDC, PRKCZ, UBP1, LGALS3, ST14
